# Birth Weight

Organism: Homo sapiens
Source: Harmonizome dataset HuGE Navigator Gene-Phenotype Associations
Set type: phenotype
Association: gene-phenotype associations by automated GWAS curation
Measurement: genetic association by text-mining

The mass or quantity of heaviness of an individual at BIRTH. It is expressed by units of pounds or kilograms. (Experimental Factor Ontology, EFO_0004344)

Genes (416):
ABCB1 ABHD16A ABO ACAA1 ACAD11 ACE ACP1 ACVR2A ADA ADAD1 ADAM19 ADAMTS9 ADAP1 ADCY5 ADH1B ADIPOQ ADIPOR1 ADIPOR2 ADRB1 ADRB2 ADRB3 AGT ALOX12 ALOX12B ALOX15
ALOX15B ALOX5 ALOX5AP ALOXE3 ALPP ANGPT2 ANXA5 APOA2 APOC3 APOE AR ARID5B ATG9B BCDIN3D BDNF BPI BRCA2 C1D C1QA C1QB C1QBP C1QC C1RL C1S C2
C3 C4BPA C4BPB C5 C5AR1 C6 C7 C8A C8B C8G C9 CAMK1D CASC16 CASR CCL1 CCL11 CCL13 CCL18 CCL2 CCL20 CCL24 CCL26 CCL5 CCL7 CCL8
CCNL1 CCR1 CCR3 CCR4 CCR6 CCR7 CCR8 CCR9 CD14 CD180 CD209 CD46 CD55 CD93 CDC123 CDK4 CDKAL1 CDKN1C CDKN2A CDKN2B CETP CFB CFTR CHRNA3 CHRNA5
CHRNB4 CLCA1 CLCA2 CNTNAP1 COMT CORO1C CRH CRHBP CRHR1 CRHR2 CRP CSH1 CSH2 CTNNB1 CTNNBL1 CXCL8 CXCR1 CXCR2 CYBA CYP17A1 CYP1A1 CYP21A2 CYP2D6 CYP51A1 DAB2
DEF6 DEFA3 DEFA4 DEFA5 DEFA6 DEFB1 DEFB118 DEFB119 DEFB126 DEFB127 DGKB DHX33 DLG5 DNMT1 DNMT3A DNMT3B DNMT3L DRD2 DRD4 DRD5 EGF EPHX1 ETV5 F2 F5
F7 FADS1 FADS2 FAIM2 FCER1A FCER1G FCER2 FCGR2A FCGRT FGF2 FGFR2 FLJ90680 FOXJ2 FTO FZD4 G6PC2 G6PD GAD2 GCK GCKR GGCT GH1 GH2 GHR GHRL
GLS GNB3 GNPDA2 GPR108 GRB10 GSTM1 GSTP1 GSTT1 H19 HAMP HES7 HFE HGF HHEX HLA-A HLA-B HLA-C HLA-DQA1 HLA-DQB1 HLA-DRB1 HLA-G HMGA2 HNF1B HNF4A HSD11B2
HSPA6 HTR2A ICAM1 ICAM2 ICAM3 ICAM4 ICAM5 IDE IGF1 IGF1R IGF2 IGF2BP2 IGF2R IGFBP1 IGFBP3 IKZF1 IL10 IL11RA IL17C IL1RN IL6 INS INSIG2 INSL3 IRAK2
IRAK3 IRAK4 IRS1 ITGB2 JAK3 JAZF1 KCNJ11 KCNQ1 KCTD15 KIR2DS1 KLK1 KLK15 KLK2 KLK4 KLK6 KLK7 KLKB1 LBP LCORL LEKR1 LEP LEPR LGR5 LIN28B LMAN1
LPL LPO LSP1 LTBR LY6G6D LY96 MAF MAL MAP2K5 MASP1 MASP2 MBL2 MBP MC4R MEFV MIF MPO MSRA MTCH2 MTHFD1 MTHFR MTMR9 MTNR1B MTR MTRR
MUC6 MUC7 MYD88 NAB2 NAMPT NAT2 NCF2 NCF4 NCOA6 NCR3 NDP NDUFS2 NEGR1 NEUROG3 NFKB1 NIPAL4 NOD1 NOD2 NOS1 NOS2 NOS3 NOTCH1 NOTCH2 NPC1 NPY
NR0B2 NR1I2 NR3C1 NRXN3 NTRK2 NUDT6 OR10J3 PCSK1 PDCD10 PFKFB2 PFKP PGM1 PHLDA2 PON1 PPARA PPARG PPARGC1A PRL PROX1 PTER PTGDR PTGDR2 PTGS2 PTPN22 RAC1
RAC2 RAVER1 RPS4XP13 SCAF4 SCGB1A1 SCNN1A SEC16B SECTM1 SELE SELP SELPLG SENP3 SERPINB2 SERPINB3 SERPINC1 SERPINE1 SERPING1 SERPINH1 SERPINI1 SFTPD SGK1 SH2B1 SLC2A1 SLC2A11 SLC30A8
SLC6A3 SLC6A4 SLCO1B1 SOCS1 SOCS2 SOCS3 SOCS4 SOD1 SOD2 SOD3 STAT1 STAT2 STAT3 STAT4 STAT5A STAT5B STAT6 TCF20 TCF7L2 TF TFAM TFAP2B TFRC TH THADA
TICAM1 TLR1 TLR10 TLR2 TLR3 TLR4 TLR6 TLR9 TMCO6 TMEM160 TMEM18 TNF TNFRSF11B TNFRSF18 TNFSF18 TNFSF9 TOLLIP TOX3 TPH2 TPK1 TRA2B TRAM1 TSLP TSPAN8 TWF1
TWF2 TYK2 U2AF1 UCP1 UGP2 UGT1A1 VAMP8 VCAM1 VDR VEGFA WDHD1 WFS1 WHR1 XDH ZNF76 ZP1
